Organism: Drosophila melanogaster
Source: Gene Ontology annotations
Aspect: biological process
Evidence codes: IEA electronic annotation; IGI genetic interaction; IMP mutant phenotype; NAS non-traceable author statement

Genes annotated directly (5):
- Gprk1 (G protein-coupled receptor kinase 1): involved in, IMP PMID:15289614
- Arr1 (Arrestin 1): involved in, IGI with Arr2 PMID:7781061; IGI with Arr2 PMID:8316831; NAS PMID:8570597; IEA
- Arr2 (Arrestin 2): involved in, IGI with Arr1 PMID:7781061; IMP PMID:7781061; IMP PMID:8316831; IEA
- Galphaq (G protein alpha subunit q): involved in, IMP PMID:22389492
- Cam (Calmodulin): involved in, IGI with Galphaq PMID:9363946

GO term: negative regulation of phospholipase C-activating phototransduction signaling pathway
Any process that stops, prevents or reduces the frequency, rate or extent of phospholipase C-activating phototransduction signaling pathway. Activated rhodopsin (R*) is inactivated by a two-step process: first, R* is phosphorylated by rhodopsin kinase which lowers the activity of R*. Second, the protein arrestin binds to phosphorylated R* to de-activate it.
Identifier: GO:0016060
Parent terms: is a negative regulation of opsin-mediated signaling pathway; is a negative regulation of phospholipase C-activating G protein-coupled receptor signaling pathway
Regulates: negatively regulates phospholipase C-activating opsin-mediated signaling pathway
